Phenotype: abnormal mean corpuscular hemoglobin
Species: Mus musculus
Database: Mouse Genome Informatics, Mammalian Phenotype annotations of single-gene genotypes
Description: anomalies in the average levels of hemoglobin contained in an erythrocyte
Identifier: MP:0001589
Synonyms: abnormal MCH; abnormal mean corpuscular haemoglobin; mean corpuscular haemoglobin; mean corpuscular hemoglobin
Parent terms: is a abnormal hemoglobin
Child terms with annotated genes: increased mean corpuscular hemoglobin (259); decreased mean corpuscular hemoglobin (269)
Further genes annotated only to more specific terms: 524

Genes whose perturbation gives this phenotype (4):
- Eif2ak1 (eukaryotic translation initiation factor 2 alpha kinase 1): Eif2ak1<tm1Jjch>/Eif2ak1<tm1Jjch> PMID:11726526
- Hba-x (hemoglobin X, alpha-like embryonic chain in Hba complex): Hba-x<tm1Led>/Hba-x<+> PMID:9242562; Hba-x<tm1Led>/Hba-x<tm1Led> PMID:9242562
- Hba-a1 (hemoglobin alpha, adult chain 1): Hba-a1<tm1Led>/Hba-a1<tm1Led> PMID:9242562; Hba-a1<tm1Led>/Hba-a1<+> PMID:9242562
- Slc4a1 (solute carrier family 4 (anion exchanger), member 1): Slc4a1<tm1Llp>/Slc4a1<tm1Llp> PMID:8808627
